# rudimentary gonad WBPhenotype:0001825

Organism: Caenorhabditis elegans
Source: WormEnrichr library RNAi Phenotypes WormBase 2018
Set type: genes associated with a phenotype

Genes (10):
- kbp-3 (Kinetochore-binding protein 3)
- tbc-2 (PH domain-containing protein)
- npp-1 (Nucleoporin Nup54 alpha-helical domain-containing protein)
- T12F5.2 (RING-type domain-containing protein)
- ruvb-2 (RuvB-like 2)
- K07F5.12 (Transmembrane protein 144 homolog)
- rfc-1 (Replication factor C subunit 1)
- T08D2.5 (ING domain-containing protein)
- tofu-7 (K Homology domain-containing protein)
- uvs-1 (UV-stimulated scaffold protein A homolog)
